# mir-219

Organism: Gallus gallus
Source: miEAA, miRBase Family precursor

microRNAs (2):
gga-mir-219a, gga-mir-219b
